ADULT STEM CELL
Homo sapiens, Enrichr library TISSUES Curated 2025

Set type: genes or proteins expressed in a tissue or cell type
Resource: https://tissues.jensenlab.org/Search

Genes (36):
APOBEC3C, TRMT11, AUP1, RANGRF, COMMD8, ALG13, UBE2Z, ZNF470, VPS45, CPA6, DTWD1, RSL24D1, APOBEC3G, PPCDC, VPS29, NGRN, PLGRKT, CSNK1E, THEM6, CSNK1D, MRPS35, LSM3, RAB4B, DUSP22, ADPRM,
MRPS21, CISD1, PSENEN, NIF3L1, DYNLRB1, POGLUT1, ZNF17, RBM8A, MAGOHB, PSMG2, EMILIN3
